developmental process involved in reproduction
Mus musculus, miEAA, miRPathDB GO Biological process mature

microRNAs (5):
mmu-miR-669m-3p, mmu-miR-135b-5p, mmu-miR-466n-3p, mmu-miR-135a-5p, mmu-miR-133b-3p
